Organism: Homo sapiens
Source: Harmonizome dataset DepMap CRISPR Gene Dependency
Set type: cell line
Association: gene-cell line associations by sensitivity of cell line to gene knockdown
Measurement: relative cell proliferation

Genes (255):
PABPC4, SOX7, GIMAP1, CYP11B1, P2RY2, ID1, TP73, TRIM11, FEM1C, PTRH1, PLN, NBN, KCNJ2, RAD54L, SLC8A2, ZEB1, PAIP1, ALDH18A1, SPHK2, UBE2R2, OR2G2, ANXA8, RRAGD, GRPR, ABCC9,
OR14J1, NPC2, RXFP2, OR13C3, SIN3B, NFIA, PPP3R2, ADAMTSL2, FLI1, TOR1AIP1, FOXP1, MDC1, PBRM1, H1-7, TMEM278, PTX4, IMPDH1, JAGN1, ATF7, OR2M2, C1orf35, PKD2L1, AKT1, TEX29, MARCHF1,
FLCN, RAF1, PRR23B, CD14, GPIHBP1, A3GALT2, DOCK5, ENTPD5, PDIA3, FSTL4, TRPC7, OR1N2, VPS39, PRSS1, ENTHD1, CAMK2B, PGPEP1, RBMS1, ARSG, CIP2A, EXOC7, PCDHA7, XKR6, USP17L13, CRAMP1,
USP14, RAPH1, OR2AE1, APEX2, GRM5, PCDHA13, MAPK1, TAPT1, MYF6, PIK3CB, OR52N5, ZNF618, MGLL, SLC16A11, CHMP1A, DRC1, LSM14B, PNPLA5, GJA1, COLGALT2, PAPPA2, SPECC1L, CTBP2, STK11, GPR137C,
NOMO1, CCDC116, OR52H1, KSR1, SENP8, MEX3C, TAAR2, OR2L5, CHAMP1, PCDHB2, GANAB, KLHL3, OR8K1, C22orf15, ADAMTS14, GNB1, CELSR3, ATMIN, CPA4, TAF11, SYNGAP1, SUCO, LIPE, SPG21, PKDCC,
PLEKHN1, WIZ, RSU1, SPAG7, PSG5, IFI30, OR9K2, CCL16, F2RL3, SHOC2, TRAPPC2L, GNG13, MKRN3, MON2, CFAP43, BORCS8, PRKCSH, RARG, TMEM200B, MMP15, PCSK1, HOXA13, FOXM1, SPINK7, SLC29A3,
HOPX, FGFR1OP2, TSHZ2, SLC25A22, NTPCR, AKR1D1, DIO3, GHDC, ADAT2, CORT, TP53BP1, CYLD, SPEM2, SPMIP8, KLF8, MAP1LC3B, CYP1A1, CCDC180, ELMO2, EHF, PRAP1, MIF4GD, CRACD, MED23, H3C6,
PAXIP1, RBMS2, NKX2-5, C3orf38, NSFL1C, CHD1, TRA2A, BCAR3, DNAJB6, HPRT1, SLC2A6, OR1C1, BHLHE40, RNF166, ADPRHL1, ART1, NKX1-2, TCFL5, G3BP1, OR4N5, PTPN1, MPRIP, SLC35G3, RANBP3, RREB1,
OVOL2, TNFRSF4, PCDHA1, CEP57, MAPKAP1, NUDCD2, JDP2, RFX6, SLC7A10, SFTPA2, DPY19L2, ZNF662, CT47B1, SLC17A5, CNOT10, HERC4, GNPTAB, PTK2B, ARHGEF35, IFT20, PAK1, TTC7B, KRTAP3-3, APCDD1L, MKRN2,
ZNF705B, PSG1, TADA3, FOXN4, WSCD2, PCIF1, E2F1, ROR2, JUNB, TSLIG3B, MOGS, JUN, DDX1, OR2AP1, DOK7, HOMER2, MRGPRX3, FAM91A1, KRTAP17-1, ZBTB20, B3GNT6, LCORL, CNOT2, USF2, WDR59,
TK2, FCRLA, KRTAP23-1, TRIM28, RTRAF

Gene list: HS766T
Pancreatic Adenocarcinoma cell line (Cancer Dependency Map)
Link: https://depmap.org/portal/cell_line/ACH-000178
